# Primary hematopoietic stem cells G-CSF-mobilized Female RO_01480

Organism: Homo sapiens
Source: Harmonizome dataset Roadmap Epigenomics Cell and Tissue DNA Methylation Profiles
Set type: cell type or tissue
Association: gene-cell type or tissue associations by differential methylation of gene across cell types and tissues
Measurement: DNA methylation by bisulfite sequencing, MeDIP-seq, or MRE-seq

High dna methylation (322):
TNFAIP8, NPC1L1, NXN, IWS1, RGMA, ARID3B, DUSP21, COG4, LOC646938, RFX8, ZNF626, KDM8, HUS1B, NBPF4, ARHGAP30, ATP6V1C2, HECTD4, ADAM22, RAB44, FBP2, CHRDL2, RPAP1, BANP, RGS9, ZMYND19,
ZHX2, PYCR3, LAMC3, BPTF, TMCC2, PLOD1, MAP3K13, COPE, RANBP3L, LRIG1, ARF3, DENND1A, FBXO25, ATP10B, MACROH2A1, CCDC71, DNAH10, CYP11B1, TENM2, NFE2L1, RFLNB, KHDC1L, CAMK2G, FNTA, STAG3,
CENPO, DUSP11, ITGB3, MYO10, LDB3, CFAP144, ABCA13, SLC9A1, UBXN11, CHRM3, SPACDR, USP10, PQBP1, PHF8, PRM3, PLOD3, TMEM82, ZNF79, KCNK9, LRP4, MAP3K5, EPHA1, GRIN3A, CD4, NCAPG2,
COL15A1, MIR181D, MROH7, VGLL4, MIR181C, LINC00111, CFAP141, NMRK2, ASTL, TRPA1, VPS28, SEC13, CYTH3, KIF21B, CARHSP1, CSRNP1, ZNF142, KCNAB2, SRRM5, CEACAM1, CHRNA9, GARIN2, FLYWCH1, GRAMD2B, DOP1A,
TMCO4, DENND2A, DAZL, XYLB, FAM178B, ATAD5, MIR200A, HAPLN3, TPRA1, MYH6, GARIN4, KRAS, EDAR, CAPRIN1, ALDH2, LOC100506023, H2AC6, THPO, ANGPTL2, ABCB8, LRSAM1, MACF1, ZP3, BPHL, LINC01565,
FAM161B, CCDC80, CDAN1, FMNL2, HCK, IFI27, MIS18A, EEF2KMT, RLF, TMEM175, EIF4A3, ZSCAN5A, TKFC, UMODL1-AS1, TCAIM, MTUS2, ANKMY2, FLI1, ST7, PKM, JMJD6, GOT2, CNTN4, ZNF292, OLFML2A,
FAM66B, DHRS4-AS1, VSIG2, CCDC136, PCDH12, SMURF1, DZANK1, ALG9, SIRPA, CACNA2D2, RTN2, NCAM2, SETBP1, SPRING1, USHBP1, SSTR3, DBH, DIRAS2, CGN, MIR548I4, CASTOR2, FRMD5, SLC2A4, TRAK1, HECW1,
ACCS, CARMIL3, SPATA4, TAGLN2, CHCHD6, ZFPM2, LOC100506388, COL11A1, RPP25L, TRAPPC10, LINC00698, RAP1GDS1, TUBG2, EXPH5, PHKA2, HIBCH, TTLL2, NOL12, CHRNA7, RASGRP2, LEMD2, RACK1, GPT, AKAP6, FAM99B,
VPS8, MYCBPAP, KIAA1217, GARRE1, PAF1, NLK, ADAM12, NUP62CL, CALN1, RPH3AL, PBXIP1, VAV1, TEKT3, RAPH1, PLCXD2, TBC1D3H, MRPL54, RNF151, AGPAT3, HOMER3, BCAM, ALPI, TMEM40, LOC728730, C10orf71,
TERT, HPS6, CD300C, KIF9-AS1, CXCR5, MAMSTR, NR2C2, LINC00051, ODF4, NTMT2, MBOAT2, IGHMBP2, CBARP, SCGN, AFAP1L2, PSMG3-AS1, LRRC27, AGO1, CASP9, ARID1A, DYNC1I1, MTG1, TCP10L, MYMK, COX4I1,
SH3TC2, CTAGE10P, COX7A1, ZNF853, MAST3, LUZP2, UBOX5-AS1, ABAT, RSAD1, TMEM223, COL26A1, KRABD3, HRH1, PARS2, GNA11, GCNT2, UBOX5, UBAP2L, BCAR3, ATP2A3, FYN, CNTNAP4, ATAD2, FMO9P, NTAN1,
DCAF11, HTT, WDR97, OAS2, TTC31, ZDHHC1, RPL18, SSH1, BCL6B, SYNE2, THAP7-AS1, HSPE1-MOB4, TST, MOB4, CES2, USP12, MXRA7, CABP4, SLIT3, KCNJ14, PIK3R6, PTPRQ, PRDM15, XRN2, AOPEP,
ARHGEF15, COMMD9, CPXM1, RNF31, NRP1, SLC7A1, NCF4, MGMT, GAL3ST1, SCAI, PVR, LIPK, RGCC, ADGRG4, DENND2B, DIS3, GLYCTK, PSMB7, RGN, SNX21, PPFIA1, USP46

Low dna methylation (509):
YTHDF2, TNFSF11, SOCS2, SPATA31F1, LOC283692, LMO4, FAM20B, BSPRY, CCNY, FAR2, IRAG1-AS1, HSBP1, GGCT, KCMF1, ZNRF2P1, MIR4783, LINC00333, GYG2P1, PPP1R10, FGFR3, PTH2R, KL, RAB39A, GABRQ, HCP5,
CYP1A1, MIR4523, KIF27, METTL5, TIMD4, LOC100132111, BCL2L11, PDK2, PHF1, PHF19, CCDC27, NCAN, OLR1, PTX4, TEPSIN, STOX2, PPP3CA, PLPPR4, INTS10, PDE11A, ABCC4, ASB18, EHHADH-AS1, CHKA, CRCP,
MATR3, ZSCAN30, RNF38, PHF23, POMGNT1, STRN4, CDH8, TINCR, LOC100287015, KRT19, CFAP65, KNCN, SLC22A7, FSD1L, SEZ6L2, TM6SF1, MVD, EDN3, NOL9, FER1L4, H3C11, SURF4, ITIH5, PLB1, BAG4,
GASK1B, TMEM151A, RSKR, SPAG5-AS1, TXNL4B, UBP1, MAD2L1BP, ZNF589, STXBP1, NEK11, VHL, SNPH, POLD2, ACADVL, FKRP, MKNK1-AS1, F2RL3, SH3RF2, LIMS1, PPP2R3A, ANKRD20A5P, CCNE1, RIOX2, MAP10, TNFSF9,
COG1, FRMD3, MICOS10-NBL1, DPY19L1, COX7B2, CALML6, SACK1H, PROK2, HELB, ZDHHC5, SSBP4, AP3B2, CD164L2, BIN2, PRNP, SMYD1, CORO1A, ATXN2L, RAB12, COMT, MIR1237, MTHFD1L, PLPP3, FAM180A, CHCHD7,
ARID3C, FUCA2, SEH1L, CNTNAP3, SPANXA2-OT1, NBL1, ATPAF2, DSC3, ANGPTL8, LILRB2, AQP3, LSMEM2, IFRD2, YIPF4, BRD4, LINC00526, GYG1, CAPN5, MRPS12, BRD3OS, NLGN1, TENT4B, GSS, BTG2, TFR2,
CERS2, PTER, KLK1, LIMD2, MIR17HG, LINC00330, EXOC3L4, TCP11L1, SLC15A1, GPD2, RAB38, GNA15, SBF1, CNIH2, UBXN7, BPIFB6, PUM3, PABPC1, NAT14, ABCA10, CLIP2, PPM1B, NEK6, SYNPR-AS1, SYNPR,
IL27, LILRA4, C1GALT1, AHCYL1, LOC407835, ST6GALNAC1, ERCC6L2-AS1, ST3GAL6-AS1, POLQ, CYBC1, CCDC88C, SLCO6A1, ACAD9, FIGNL2, SYNE1, TXNDC15, UROD, ADAMTS5, SH2B3, MYBBP1A, RHBDL2, MAPK14, C6orf132, KRTAP10-8, NT5C2,
CASD1, SLC67A2, RNF123, BMS1, CXCL2, SNAP91, MAPT-AS1, CLK4, KLHL26, RBM28, INKA2, CA10, IFT54, MIR4533, TMEM191B, KCNA5, NOX5, ZBTB34, SLC12A6, TM9SF2, RDH13, SMC1B, MIR23AHG, LOC554174, GALNT10,
SAP30L-AS1, HLTF-AS1, HLTF, CERS4, PITRM1-AS1, CENPT, SAMM50, CCDC126, TTLL3, FAM30A, LRRC3C, FUT2, ELFN1, NAT10, TSR1, ADGRE5, PRKACG, ZYG11A, TBC1D3P1-DHX40P1, LDB1, PSMD2, RABGAP1, PYROXD1, LOC440311, CSF3R,
GRXCR1, MRPL28, GADD45G, LPO, PWP2, RANBP17, NTSR1, NDFIP2, CCNDBP1, SMCO4, PINK1, PSME3, ZNF880, UBFD1, CD68, PSPN, VCAN, GLTP, ITPRIP, PRELID3B, LOC400548, AKR1C3, GTF2F1, AP2A2, CCDC12,
RAD52, CAPZB, UQCRFS1, OGDH, PGAP6, SH3BP5L, ILRUN, LOXL2, ATXN7L3, CFAP54, IGF2R, NISCH, BANF1, PHC1, PCDHB8, TMTC2, CENPF, ELOF1, SERPINH1, GRIK4, CISH, LINC00200, AHI1, DNAJB6, GARIN5A,
RNF139, ZNF833P, NEGR1, MYADML2, LRRC26, FBXW9, NSG1, ICOSLG, ISLR, FLT4, RNF150, MXI1, GAPDHS, GABARAPL2, TEX261, PPP1R1A, CNMD, CASK, WDR70, STK39, INS-IGF2, FOXI1, HGC6.3, PPP1CA, RGPD8,
EHMT2, SPACA9, BOLA3, KISS1, SLTM, AK4, LINC00092, PSMB8, MAPK1, MON2, EID2B, GDAP1L1, TUBA1B, ADARB2, PTPRR, NXT1, MIR4785, SBF2, CSMD3, CALR, DNAH12, GLT8D1, RXFP1, ARFGAP3, RHOV,
ASPRV1, PSCA, LAMB2, CRNDE, MIR139, ZNF563, CYBA, MPPED1, SBF1P1, DENND4A, OPA3, SEC16B, CASP7, RNF103, PDZD2, CYYR1, DEPDC1B, ADCY7, CCT7, RAD21-AS1, SLC67A1, RAD21, GABRG1, ITGA9, FKBP6,
TRAF7, ING4, GNE, LOC100268168, OVOL3, DECR1, HELZ2, KMT2D, MUC6, LOC100507373, NOMO1, RPS19BP1, ZMYM1, MRPS21, GBA1, CLPTM1, EIF3CL, BFSP2, LINGO2, CYP2S1, RFX5, PBX4, CHD5, DOK3, ZNF788P,
NIPBL, SAMHD1, SBSN, CENPQ, ATP5MC2, HOXB2, AZGP1P1, CIZ1, ANKRD16, TPRKB, UIMC1, SORT1, ELF1, PHPT1, DMBX1, OSBPL8, HIBADH, OIP5, TSPOAP1-AS1, JUND, COL18A1, CITED2, GATAD2A, MRPS22, TRAF5,
URGCP-MRPS24, STK3, PSMA3, STXBP5, SPIN1, TRIM41, TNFRSF4, NAE1, LRRC30, E2F2, MIR4489, CCDC149, PAFAH1B3, HPCAL1, MYO1C, SLC6A11, PPP4R4, SUZ12, PI4K2A, LSM14B, SLC37A1, LYRM9, CASQ2, BCAS4, DNAI1,
DDX41, ESRRA, LYL1, REEP4, CSGALNACT1, ACBD7, LOC389332, HACD2, SLC25A20, CACHD1, MLC1, CYP2R1, IRF5, MYADML, ERCC2, CA8, ADM2, ATG3, JUP, FAM187A, TMEM92, EP400, FRS3, FAM47B, WIPF1,
ACOT4, VKORC1L1, TECTA, CA7, SGSH, TSLIG1, OAZ2, ZNF318, CLOCK, ATG2A, LOC642846, UBE2S, NETO1, ANKRD20A8P, GDF15, SPPL2A, ZNF148, CBR4, GOLGA7B, FAM32A, OXT, CASS4, TMEM259, FBXL7, DGAT1,
PPP2CB, DDN, CELF3, BBLN, LRCH3, SLC22A20P, ZNF682, MAP3K10, MIR31HG
